Organism: Homo sapiens
Source: MSigDB 2026.2.Hs, GO molecular function

Members (11):
- PJA2 (praja ring finger ubiquitin ligase 2)
- PKIA (cAMP-dependent protein kinase inhibitor alpha)
- PKIB (cAMP-dependent protein kinase inhibitor beta)
- PKIG (cAMP-dependent protein kinase inhibitor gamma)
- PPP1R1B (protein phosphatase 1 regulatory inhibitor subunit 1B)
- PRKAG2 (protein kinase AMP-activated non-catalytic subunit gamma 2)
- PRKAR1A (protein kinase cAMP-dependent type I regulatory subunit alpha)
- PRKAR1B (protein kinase cAMP-dependent type I regulatory subunit beta)
- PRKAR2A (protein kinase cAMP-dependent type II regulatory subunit alpha)
- PRKAR2B (protein kinase cAMP-dependent type II regulatory subunit beta)
- RAB13 (RAB13, member RAS oncogene family)

Gene list: GOMF_CAMP_DEPENDENT_PROTEIN_KINASE_INHIBITOR_ACTIVITY
cAMP-dependent protein kinase inhibitor activity
Exact source: GO:0004862
